GOBP_REGULATION_OF_EXTRACELLULAR_MATRIX_ASSEMBLY
Homo sapiens, MSigDB 2026.2.Hs, GO biological process

regulation of extracellular matrix assembly

Exact source: GO:1901201

Members (23):
- AGT (angiotensinogen)
- MIR29B1 (microRNA 29b-1)
- MIR19B1 (microRNA 19b-1)
- SMAD3 (SMAD family member 3)
- MIR27B (microRNA 27b)
- MIR9-1 (microRNA 9-1)
- NDRG4 (NDRG family member 4)
- SMAD4 (SMAD family member 4)
- HAS2 (hyaluronan synthase 2)
- MIR98 (microRNA 98)
- TIE1 (tyrosine kinase with immunoglobulin like and EGF like domains 1)
- TGFB1 (transforming growth factor beta 1)
- MIR483 (microRNA 483)
- TGFBR3 (transforming growth factor beta receptor 3)
- MIR19A (microRNA 19a)
- RGCC (regulator of cell cycle)
- MIR18A (microRNA 18a)
- PPARG (peroxisome proliferator activated receptor gamma)
- NOTCH1 (notch receptor 1)
- MIR145 (microRNA 145)
- POPDC1 (popeye domain cAMP effector 1)
- EMILIN1 (elastin microfibril interfacer 1)
- TGFBR1 (transforming growth factor beta receptor 1)
